# GOBP_NUCLEUS_LOCALIZATION

Organism: Homo sapiens
Source: MSigDB 2026.2.Hs, GO biological process

nucleus localization

Members (29):
- ACTR1A (actin related protein 1A)
- ACTR1B (actin related protein 1B)
- CDK9 (cyclin dependent kinase 9)
- CLMN (calmin)
- DCTN1 (dynactin subunit 1)
- DCTN2 (dynactin subunit 2)
- DOCK7 (dedicator of cytokinesis 7)
- DYNC1H1 (dynein cytoplasmic 1 heavy chain 1)
- HOOK3 (hook microtubule tethering protein 3)
- KIF25 (kinesin family member 25)
- LMNA (lamin A/C)
- LMNB1 (lamin B1)
- LMNB2 (lamin B2)
- NHERF1 (NHERF family PDZ scaffold protein 1)
- NUDC (nuclear distribution C, dynein complex regulator)
- PAFAH1B1 (platelet activating factor acetylhydrolase 1b regulatory subunit 1)
- PCM1 (pericentriolar material 1)
- SIRT1 (sirtuin 1)
- SUN1 (Sad1 and UNC84 domain containing 1)
- SUN2 (Sad1 and UNC84 domain containing 2)
- SYNE1 (spectrin repeat containing nuclear envelope protein 1)
- SYNE2 (spectrin repeat containing nuclear envelope protein 2)
- SYNE3 (spectrin repeat containing nuclear envelope family member 3)
- TACC1 (transforming acidic coiled-coil containing protein 1)
- TACC2 (transforming acidic coiled-coil containing protein 2)
- TACC3 (transforming acidic coiled-coil containing protein 3)
- TLK2 (tousled like kinase 2)
- TMEM201 (transmembrane protein 201)
- TRIM58 (tripartite motif containing 58)

Exact source: GO:0051647
